Calpeptin Down SARS CoV 2 Sample3 Set3
Homo sapiens, Enrichr library Enrichr Users Contributed Lists 2020

Set type: gene lists contributed by users
Resource: https://maayanlab.cloud/Enrichr

Up-regulated or higher (17):
APOL1 APOL2 CCL5 CFB IFI27 IFI27L1 IFI27L2 IFI35 IFIT2 IFITM1 IFITM2 IFITM3 NNMT OASL SERPINA3 THEMIS2 TRANK1
